# Trans-sulfuration pathway

Organism: Homo sapiens
Source: miEAA, miRPathDB WikiPathways mature

microRNAs (8):
hsa-miR-1343-3p hsa-miR-193b-3p hsa-miR-200b-3p hsa-miR-3190-5p hsa-miR-3926 hsa-miR-429 hsa-miR-6732-3p hsa-miR-6783-3p
